Organism: Danio rerio
Source: FishEnrichr library GO Biological Process 2018
Set type: genes annotated to a Gene Ontology biological process

Genes (11):
chrd, fbln1, shha, lama5, smo, dlx6a, hmcn2, gja1b, prp, dlx5a, cdh2

Gene list: medial fin morphogenesis (GO:0035141)
